Organism: Homo sapiens
Source: Harmonizome dataset HMDB Metabolites of Enzymes
Set type: metabolite
Association: protein-metabolite associations by manual literature curation
Measurement: association by literature curation

Genes (34):
- MOGAT3 (monoacylglycerol O-acyltransferase 3)
- PNPLA4 (patatin like domain 4, phospholipase and triacylglycerol lipase)
- CPT2 (carnitine palmitoyltransferase 2)
- CPT1A (carnitine palmitoyltransferase 1A)
- PNLIP (pancreatic lipase)
- DGAT1 (diacylglycerol O-acyltransferase 1)
- LIPG (lipase G, endothelial type)
- CETP (cholesteryl ester transfer protein)
- LIPA (lipase A, lysosomal acid type)
- APOC3 (apolipoprotein C3)
- P4HB (prolyl 4-hydroxylase subunit beta)
- MGLL (monoglyceride lipase)
- LPL (lipoprotein lipase)
- APOA5 (apolipoprotein A5)
- DGAT2 (diacylglycerol O-acyltransferase 2)
- SLC27A1 (solute carrier family 27 member 1)
- APOE (apolipoprotein E)
- CES1 (carboxylesterase 1)
- APOA1 (apolipoprotein A1)
- CD36 (CD36 molecule (CD36 blood group))
- LIPF (lipase F, gastric type)
- MOGAT1 (monoacylglycerol O-acyltransferase 1)
- PNLIPRP1 (pancreatic lipase related protein 1)
- CEL (carboxyl ester lipase)
- PNLIPRP2 (pancreatic lipase related protein 2 (gene/pseudogene))
- PNPLA3 (patatin like domain 3, 1-acylglycerol-3-phosphate O-acyltransferase)
- MOGAT2 (monoacylglycerol O-acyltransferase 2)
- MTTP (microsomal triglyceride transfer protein)
- PLB1 (phospholipase B1)
- CPT1B (carnitine palmitoyltransferase 1B)
- APOB (apolipoprotein B)
- LIPC (lipase C, hepatic type)
- LIPE (lipase E, hormone sensitive type)
- APOA4 (apolipoprotein A4)

Gene set: TG(22:5(4Z,7Z,10Z,13Z,16Z)/20:0/22:5(4Z,7Z,10Z,13Z,16Z))
Link: http://www.hmdb.ca/metabolites/HMDB54941
